allantoin biosynthetic process
Arabidopsis thaliana, Gene Ontology annotations

The chemical reactions and pathways resulting in the formation of allantoin, (2,5-dioxo-4-imidazolidinyl)urea.

Identifier: GO:0019428
Synonyms: allantoin anabolism; allantoin biosynthesis; allantoin formation; allantoin synthesis
Parent terms: is a allantoin metabolic process; is a biosynthetic process
Aspect: biological process
Evidence codes: IDA direct assay; IMP mutant phenotype

Genes annotated directly (2):
- AT1G18740 (ROH1, putative (DUF793)): acts upstream of or within positive effect, IMP (happens during response to cold) PMID:32664862
- TTL: acts upstream of or within, IDA PMID:20511299 | involved in, IDA PMID:20167108
